Relations of Homo sapiens LRRD1 in curated interaction databases, through Pathway Commons

LRRD1 interacts with PRKCSH (IntAct/BioGRID) [PMID 30021884].